GO Biological Process 2018
Organism: Danio rerio
Source: FishEnrichr
Each entry lists genes annotated to a Gene Ontology biological process.

## inactivation of MAPK activity (GO:0000188)
Genes: dusp1, dusp2, dusp4, dusp5, il17rd

## positive regulation of stress fiber assembly (GO:0051496)
Genes: rock1, arhgef10lb, pdgfbb, arhgef10la, arhgef10, wnt11

## attachment of mitotic spindle microtubules to kinetochore (GO:0051315)
Genes: mad1l1, nuf2, si:ch211-161h7, cdt1, seh1l, ndc80

## glycogen biosynthetic process (GO:0005978)
Genes: gys2, gbe1a, gbe1b, ppp1r3cb, pgm5, pgm1, gys1

## positive regulation of cell division (GO:0051781)
Genes: si:ch1073-266p11, cspp1b, aurkb, fgf1a, mtrex

## snRNA metabolic process (GO:0016073)
Genes: ints11, ints4, mepcea, tut1, si:ch1073-157b13, rpap2

## mitochondrial calcium ion transmembrane transport (GO:0006851)
Genes: mcur1, micu1, bcl2l16, smdt1b, vdac2, letm1, mcu

## prostaglandin biosynthetic process (GO:0001516)
Genes: ptges, mgst1.1, prxl2b, ptges3b, ptges3a, ptgis

## regulation of meiotic cell cycle (GO:0051445)
Genes: pgrmc1, ddx4, gper1, mettl3, ythdf2

## negative regulation of transcription elongation from RNA polymerase II promoter (GO:0034244)
Genes: rnf8, supt5h, rnf168, nelfb, recql5

## muscle cell migration (GO:0014812)
Genes: eaf2, eaf1, gpc4, akap12b, plat, vangl2

## medial fin development (GO:0033338)
Genes: lef1, lama5, smyd2a, gja1b, rspo2, atp6v1e1b, dlx6a, dlx5a

## phagosome-lysosome fusion (GO:0090385)
Genes: rab7a, rab7b, tmem175, zgc:100918, si:dkey-13a21

## positive regulation of tyrosine phosphorylation of STAT protein (GO:0042531)
Genes: smtlb, smtla, il6st, osmr, gh1, tnfsf18

## regulation of centriole replication (GO:0046599)
Genes: plk4, stil, saxo6, spice1, kat2b, cep76

## regulation of muscle contraction (GO:0006937)
Genes: si:rp71-17i16, tnnc2.2, atp2a1, tnnc1b, tnnc1a

## positive regulation of myotube differentiation (GO:0010831)
Genes: myog, ripor2, mapk14a, mapk14b, myod1, myf6, myf5, rbm24a

## negative regulation of cysteine-type endopeptidase activity (GO:2000117)
Genes: cast, lef1, cenph, bcl2l1, mcl1b, bcl2a, mcl1a

## regulation of skeletal muscle fiber development (GO:0048742)
Genes: myog, prmt5, carm1, myod1, myf6, myf5

## negative regulation of proteasomal ubiquitin-dependent protein catabolic process (GO:0032435)
Genes: klhl40b, ubxn1, hsp90ab1, n4bp1, klhl40a, bag6l

## T cell activation involved in immune response (GO:0002286)
Genes: cd74a, cd83, cd209, cd86, ifnphi4, ifnphi1

## mitochondrial electron transport, ubiquinol to cytochrome c (GO:0006122)
Genes: uqcrq, uqcrb, uqcc3, uqcrc1, uqcrh, pmpcb, uqcrfs1, cyc1

## hepatocyte differentiation (GO:0070365)
Genes: e2f8, apc, e2f7, pck1, pck2

## osteoclast differentiation (GO:0030316)
Genes: src, gpr183a, si:ch73-63e15, efna2a, csf1ra, sbno2a

## sphingomyelin metabolic process (GO:0006684)
Genes: sgms1b, sgms2a, sgms2b, smpd1, sgms1a, smpd2b, smpd2a

## si:ch211-114m9
Genes: gna13a, gna13b, stmnd1

## positive regulation of embryonic development (GO:0040019)
Genes: tenm4, gdnfa, gper1, cactin, lhx1a, rack1

## peptidyl-methionine modification (GO:0018206)
Genes: naa20, pdf, naa30, naa15a, naa15b, naa25, naa60

## regulation of phosphatidylinositol 3-kinase activity (GO:0043551)
Genes: wdr81, atg14, pik3r2, pik3r1, pik3ip1, pik3r3b, pik3r3a

## negative regulation of histone methylation (GO:0031061)
Genes: pknox1, prmt6, supt6h, jarid2b, pbx4

## negative regulation of cell-cell adhesion (GO:0022408)
Genes: acvr1l, snai1b, gna13a, gna12a, znf703

## cardiac muscle cell action potential (GO:0086001)
Genes: kcnh6a, scn1bb, scn1ba, si:ch211-225p5, slc4a3, vcla, scn3b

## positive regulation of phosphatidylinositol 3-kinase signaling (GO:0014068)
Genes: pdgfba, pdgfbb, pdgfaa, pdgfab, pdgfc, lepb, pdgfd, lepa

## protein import into mitochondrial inner membrane (GO:0045039)
Genes: agk, timm29, timm22, timm13, romo1, timm10

## positive regulation of mitotic nuclear division (GO:0045840)
Genes: nipbla, nipblb, pebp1, cdca5, pmaip1

## regulation of neutrophil migration (GO:1902622)
Genes: lyn, cxcl12a, gnb1a, gnb1b, rac2, cxcr4b, cftr, wasb

## tooth mineralization (GO:0034505)
Genes: fam20cl, fam20ca, fam20cb, fam20a, atp2b1a

## regulation of sodium ion transport (GO:0002028)
Genes: nkain1, nkain5, cldnb, nkain4, nkain2

## positive regulation of transcription from RNA polymerase I promoter (GO:0045943)
Genes: dhx33, nol11, rasl11a, heatr1, phf8

## activation of MAPKKK activity (GO:0000185)
Genes: gadd45gb, gadd45ga, gadd45ab, gadd45aa, gadd45bb, gadd45ba, smarca4a

